GO term: IMP catabolic process
Species: Macaca mulatta
Database: Gene Ontology annotations
Description: The chemical reactions and pathways resulting in the breakdown of IMP, inosine monophosphate.
Identifier: GO:0006204
Synonyms: IMP breakdown; IMP catabolism; IMP degradation
Parent terms: is a purine ribonucleotide catabolic process; is a purine ribonucleoside monophosphate catabolic process; is a IMP metabolic process
Aspect: biological process
Evidence codes: IEA electronic annotation

Genes annotated directly: involved in, IEA (4):
NT5C NT5C1A NT5C2 XDH
